Organism: Mus musculus
Source: DIANA-TarBase v9

Targets supported by HITS-CLIP (1):
Bend4

microRNA: mmu-miR-8116
